Organism: Rattus norvegicus
Source: Alliance of Genome Resources disease annotations
Evidence codes: IEA electronic annotation

Associated genes (1):
- Dbt (dihydrolipoamide branched chain transacylase E2): implicated via orthology, IEA based on DBT (Hsa), Dbt (Mmu)

Disease: maple syrup urine disease type II
A maple syrup urine disease that has material basis in homozygous or compound heterozygous mutation in the DBT gene, which encodes a subunit of the branched-chain alpha-keto acid dehydrogenase complex (BCKDC), on chromosome 1p21.
Identifier: DOID:0061207
Synonyms: DBT-RELATED DISORDER; Intermediate Maple Syrup Urine Disease Type 2; Maple Syrup Urine Disease, Type 2; MSUD2
Parent terms: is a autosomal recessive disease; is a maple syrup urine disease
